acute pyelonephritis
Mus musculus, Alliance of Genome Resources disease annotations

Identifier: DOID:559
Parent terms: is a pyelonephritis
Evidence codes: IEA electronic annotation

Associated genes (2):
- Cxcr2 (C-X-C motif chemokine receptor 2): implicated via orthology, IEA based on CXCR2 (Hsa)
- Rbp4 (retinol binding protein 4, plasma): marker via orthology, IEA based on RBP4 (Hsa)
